Organism: Homo sapiens
Source: miEAA, miRPathDB Reactome mature

microRNAs (13):
- hsa-miR-324-5p
- hsa-miR-615-3p
- hsa-miR-493-3p
- hsa-miR-653-5p
- hsa-miR-6730-5p
- hsa-miR-651-3p
- hsa-miR-193b-3p
- hsa-miR-100-5p
- hsa-miR-212-3p
- hsa-miR-488-3p
- hsa-miR-331-3p
- hsa-miR-6802-5p
- hsa-miR-92a-3p

microRNA set: Regulation of APC/C activators between G1/S and early anaphase
